LIN28A (lin-28 RNA binding posttranscriptional regulator A)
Homo sapiens, ChEA3 tissue library, skin

Content: genes co-expressed with the factor in samples of this tissue

Co-expressed genes (300):
SALL4, TRIM71, CECR2, USP44, DNMT3B, BEND4, LIN28B, BNIP3P9, CRIPTO, SEPHS1, RIMS4, L1TD1, NR6A1, SNRPN, VRTN, RP5-1155K23.4, UNC5D, ACVR2B, CRIP3, ADD2, GRID2, CRYGEP, VASH2, TUNAR, ARID3B,
PHC1, KLKB1, SYT6, KIF1A, ZFP42, FZD5, JARID2, GABRB3, ZIC3, ANKRD18CP, NMRK2, TET1, PROKR1, CAMKV, KLHDC7A, TAFA4, NLN, ZIC5, AASS, ZDHHC19, OTX2, IGF2BP1, RCOR2, N4BP3, JADE1,
PRDM14, RP11-554D14.2, PHC1P1, TERF1, CNTNAP2, GALNT17, MSH2, ZSCAN10, SALL2, PDZD4, YBX2, CTD-2561J22.2, SCN4A, PIM2, SINHCAF, PODXL, PRM1, KIF5C, STRBP, DPPA4, CENPVL1, RP11-141O19.1, CNMD, KCNG3, SLC7A3,
RAB17, LL0XNC01-16G2.1, WNK3, PDE9A, GABRA5, OGDHL, FGFR4, FAM169A, LARP7, POLR3G, RASL11B, APELA, NANOG, SEMA6A, CBX2, AC124312.1, UNC13A, ZDHHC22, RP1-302G2.5, PIPOX, JPH3, C13orf42, CHST4, CBS, UGP2,
DGKK, ABCB10P1, FAM131B, ZIC2, GDF3, ANOS1, CD24, SYT1, CALB1, NAP1L3, KIRREL2, CCDC92B, SLC2A3, IL17RD, PHF21B, IGSF21, ANKRD24, PSIP1, TMEM132B, VWDE, ZNF732, LRFN2, NLGN4X, KLHL23, ADCY2,
MYCLP1, CACNA1I, JAKMIP2, NKAIN1, GLDC, MSX2P1, TEX15, LRRC3B, RP11-240B13.2, LHFPL4, GAL3ST3, RP11-168P6.2, SNAI3, MSANTD3-TMEFF1, ZNF589, CLDN6, EPHA1, C16orf96, JPH4, ALPL, NNAT, TUBB2B, ALPK3, ZNF525, HTR7,
FAM220CP, IGF2BP3, GRPR, LA16C-349E11.1, RP11-277E18.2, DPEP3, PRSS44P, CACNG5, TMEM178B, RAB11FIP4, PLA2G3, ENTREP2, RP11-255A11.4, DPYSL3, PROM1, RP11-520B13.8, MDN1, CRYGB, NIPSNAP1, MCRIP2P1, RAB15, USP9X, RPL39L, MFSD6L, SYT4,
CALCR, UCMA, PRSS46P, SCG3, SUPT20HL2, OR3A2, KDM1A, SCAMP5, ADCY5, TSPAN33, CHST8, RP11-420K14.3, LRRN1, TRIM24, PABPC1L2B, LAPTM4B, RAB3C, USP28, RP11-114H24.2, TACR3, ROR1, MAGEL2, TCEAL5, SYT3, TBX22,
CD200, NFE2L3, LCK, PROKR2, C19orf84, NUDT10, GFPT2, ITLN2, GHRHR, KCNK5, SMPDL3B, PDYN, AC027612.4, HLA-DPB2, COL26A1, TEK, B3GNT7, IGSF1, PNMA3, ENHO, PRSS50, ADCYAP1R1, CGNL1, RIMS3, AC104131.1,
SYT2, RP11-397K18.1, RP11-524C21.1, H2BC9, ZNF730, TCF15, AIF1L, BUB1B, BNIP3P22, ADCY8, ZNF92, KDR, STK26, ZNF423, RND2, CPNE9, IGLON5, MED12L, FRAS1, PTPN5, PIF1, FAM163B, IQGAP2, GH2, HIP1,
SLC16A1, MSH6, FIMP1, SET, ZNF678, PLAAT5, PRKCQ, TNNI3, GRIK5, FNBP1L, ZNF462, PALM3, NDUFB8P1, GPC4, ZNF398, DAZL, FREM2, GABRQ, CRMP1, HTR2C, LY6L, RP11-284L19.1, GPR19, KDM6A, RNF2P1,
ADAMTS20, ZMYM3, CELSR3, H1-3, PRSS45P, TRIM28, MYCN, PCYT1B, PFAS, LEFTY1, EPHA8, LIG3, PCDHA11, ABHD12B, H1-6, H2BC14, KIF26A, ZNF93, TDRP, ORC1, GET1P1, H2BC6, ATCAY, AF165138.7, RCC2
